chronic asthma
Homo sapiens, Rat Genome Database disease ontology annotations

An asthma that is characterized by the development of persistent airway inflammation and recurrent attacks of breathlessness and wheezing, which vary in severity and frequency.

Identifier: DOID:0080809
Synonyms: chronic obstructive asthma; chronic obstructive asthma with acute exacerbation; chronic obstructive asthma with status asthmaticus
Parent terms: is a asthma
Child terms with annotated genes: extrinsic asthma (58); childhood-onset asthma (28); nocturnal asthma (2); cough variant asthma (3); adult-onset asthma (1); intrinsic asthma (56)
Evidence codes: IAGP association of genotype and phenotype; ISO sequence orthology

Genes annotated directly (2):
- NGF (nerve growth factor): treatment, ISO PMID:30681402
- PGAP3 (post-GPI attachment to proteins phospholipase 3): IAGP PMID:32795586

Further genes annotated to more specific terms (110):
- PTGS2 (prostaglandin-endoperoxide synthase 2)
- ACSL3 (acyl-CoA synthetase long chain family member 3)
- RORA (RAR related orphan receptor A)
- CCL5 (C-C motif chemokine ligand 5)
- TREM1 (triggering receptor expressed on myeloid cells 1)
- SLC2A10 (solute carrier family 2 member 10)
- LRRC3C (leucine rich repeat containing 3C)
- TNF (tumor necrosis factor)
- IL17F (interleukin 17F)
- IKZF3 (IKAROS family zinc finger 3)
- NOS2 (nitric oxide synthase 2)
- TGFB1 (transforming growth factor beta 1)
- TRPV4 (transient receptor potential cation channel subfamily V member 4)
- IL23A (interleukin 23 subunit alpha)
- TRPV5 (transient receptor potential cation channel subfamily V member 5)
- PTGER3 (prostaglandin E receptor 3)
- CTNNA3 (catenin alpha 3)
- PTGDR2 (prostaglandin D2 receptor 2)
- LPCAT1 (lysophosphatidylcholine acyltransferase 1)
- IL6 (interleukin 6)
- CD86 (CD86 molecule)
- RCBTB1 (RCC1 and BTB domain containing protein 1)
- HLA-DQB1 (major histocompatibility complex, class II, DQ beta 1)
- TRPV1 (transient receptor potential cation channel subfamily V member 1)
- HLA-E (major histocompatibility complex, class I, E)
- HLA-DPA1 (major histocompatibility complex, class II, DP alpha 1)
- PPIA (peptidylprolyl isomerase A)
- ORMDL3 (ORMDL sphingolipid biosynthesis regulator 3)
- CYP27B1 (cytochrome P450 family 27 subfamily B member 1)
- EDN1 (endothelin 1)
- HLA-DQA1 (major histocompatibility complex, class II, DQ alpha 1)
- CDHR3 (cadherin related family member 3)
- IFNGR2 (interferon gamma receptor 2)
- TIMD4 (T cell immunoglobulin and mucin domain containing 4)
- TACR1 (tachykinin receptor 1)
- CCL26 (C-C motif chemokine ligand 26)
- TAC1 (tachykinin precursor 1)
- LTC4S (leukotriene C4 synthase)
- CACNG6 (calcium voltage-gated channel auxiliary subunit gamma 6)
- PHF11 (PHD finger protein 11)
- MS4A2 (membrane spanning 4-domains A2)
- PTGS1 (prostaglandin-endoperoxide synthase 1)
- FAS (Fas cell surface death receptor)
- PLA2G4A (phospholipase A2 group IVA)
- HLA-C (major histocompatibility complex, class I, C)
- AGER (advanced glycosylation end-product specific receptor)
- ZPBP2 (zona pellucida binding protein 2)
- TRPV2 (transient receptor potential cation channel subfamily V member 2)
- NFKBIA (NFKB inhibitor alpha)
- FANCC (FA complementation group C)
- HLA-DRB3 (major histocompatibility complex, class II, DR beta 3)
- NOS1 (nitric oxide synthase 1)
- IL13 (interleukin 13)
- PTGER1 (prostaglandin E receptor 1)
- CYSLTR2 (cysteinyl leukotriene receptor 2)
- TNC (tenascin C)
- FLG (filaggrin)
- IL25 (interleukin 25)
- ADRB2 (adrenoceptor beta 2)
- STIP1 (stress induced phosphoprotein 1)
- PTGIR (prostaglandin I2 receptor)
- GC (GC vitamin D binding protein)
- DENND1B (DENN domain containing 1B)
- TBX21 (T-box transcription factor 21)
- CDH17 (cadherin 17)
- CYSLTR1 (cysteinyl leukotriene receptor 1)
- PTGER2 (prostaglandin E receptor 2)
- CHIT1 (chitinase 1)
- BCL2 (BCL2 apoptosis regulator)
- IL7R (interleukin 7 receptor)
- PRKD1 (protein kinase D1)
- NOS3 (nitric oxide synthase 3)
- TENM3 (teneurin transmembrane protein 3)
- RNASE3 (ribonuclease A family member 3)
- HLA-B (major histocompatibility complex, class I, B)
- CCR3 (C-C motif chemokine receptor 3)
- PCDH1 (protocadherin 1)
- IL4 (interleukin 4)
- PTGER4 (prostaglandin E receptor 4)
- TRPA1 (transient receptor potential cation channel subfamily A member 1)
- SPINK5 (serine peptidase inhibitor Kazal type 5)
- GSDMB (gasdermin B)
- PTGDR (prostaglandin D2 receptor)
- ALOX5 (arachidonate 5-lipoxygenase)
- HLA-DRB4 (major histocompatibility complex, class II, DR beta 4)
- HLA-DPB1 (major histocompatibility complex, class II, DP beta 1)
- WDR36 (WD repeat domain 36)
- IL33R (interleukin 33 receptor)
- HLA-DRB1 (major histocompatibility complex, class II, DR beta 1)
- POSTN (periostin)
- IL17A (interleukin 17A)
- PRKCA (protein kinase C alpha)
- HLX (H2.0 like homeobox)
- IL5 (interleukin 5)
- HPGDS (hematopoietic prostaglandin D synthase)
- PKDCC (protein kinase domain containing, cytoplasmic)
- NPSR1 (neuropeptide S receptor 1)
- IL33 (interleukin 33)
- DNAH11 (dynein axonemal heavy chain 11)
- FASLG (Fas ligand)
- GLCCI1 (glucocorticoid induced 1)
- SEMA3D (semaphorin 3D)
- TAP2 (transporter 2, ATP binding cassette subfamily B member)
- EPX (eosinophil peroxidase)
- TBXA2R (thromboxane A2 receptor)
- HERC2 (HECT and RLD domain containing E3 ubiquitin protein ligase 2)
- HLA-DOA (major histocompatibility complex, class II, DO alpha)
- HSPA1B (heat shock protein family A (Hsp70) member 1B)
- VDR (vitamin D receptor)
- ADCY9 (adenylate cyclase 9)
